nucleosome assembly
Saccharomyces cerevisiae S288C, Gene Ontology annotations

The aggregation, arrangement and bonding together of a nucleosome, the beadlike structural units of eukaryotic chromatin composed of histones and DNA.

Identifier: GO:0006334
Synonyms: nucleosome modeling
Parent terms: is a nucleosome organization; is a protein-DNA complex assembly; part of chromatin organization
Aspect: biological process
Evidence codes: IBA biological aspect of ancestor; IDA direct assay; IEA electronic annotation; IMP mutant phenotype; NAS non-traceable author statement

Genes annotated directly (35):
- HHO1 (histone H1): involved in, IEA
- MMS1 (Mms1p): involved in, NAS PMID:20139071
- RXT3 (Rxt3p): involved in, NAS PMID:22177115
- CTF4 (chromatin-binding protein CTF4): involved in, NAS PMID:20139071
- RXT2 (Rxt2p): involved in, NAS PMID:22177115
- RTT101 (cullin RTT101): involved in, NAS PMID:20139071
- PHO23 (Pho23p): involved in, NAS PMID:22177115
- RCO1 (Rco1p): involved in, NAS PMID:22177115
- SPT6 (chromatin-remodeling histone chaperone SPT6): involved in, IDA PMID:8633238
- HIR3 (Hir3p): involved in, IDA PMID:16264190
- FPR3 (peptidylprolyl isomerase FPR3): involved in, IDA PMID:24297734; IEA
- NAP1 (histone chaperone NAP1): involved in, IDA PMID:1400414; IDA PMID:2016313; IDA PMID:27225933; IDA PMID:39601790; 2 more
- HPC2 (Hpc2p): involved in, IDA PMID:16264190
- ASF1 (nucleosome assembly factor ASF1): involved in, IEA
- SIN3 (transcriptional regulator SIN3): involved in, NAS PMID:22177115
- CTI6 (Cti6p): involved in, NAS PMID:22177115
- MMS22 (Mms22p): involved in, NAS PMID:20139071
- FPR4 (peptidylprolyl isomerase FPR4): involved in, IDA PMID:16846601; IDA PMID:24297734; IEA
- RTT107 (Rtt107p): involved in, NAS PMID:20139071
- HIR2 (Hir2p): involved in, IDA PMID:16264190
- HRT1 (SCF ubiquitin ligase complex subunit HRT1): involved in, NAS PMID:20139071
- VPS75 (Vps75p): involved in, IDA PMID:17344218; IEA
- GSP1 (Ran GTPase GSP1): involved in, IDA PMID:39601790
- HIR1 (Hir1p): involved in, IDA PMID:16264190
- SPT16 (chromatin-remodeling protein SPT16): involved in, IDA PMID:12952948; IDA PMID:15082784
- SPN1 (transcription factor SPN1): involved in, IMP PMID:29300974
- UME1 (Ume1p): involved in, NAS PMID:22177115
- KAP114 (karyopherin KAP114): involved in, IDA PMID:39601790
- DOT1 (histone methyltransferase DOT1): involved in, IDA PMID:29339748
- SDS3 (Sds3p): involved in, NAS PMID:22177115
- EAF3 (Eaf3p): involved in, NAS PMID:22177115
- HIF1 (Hif1p): involved in, IDA PMID:15099519
- DEP1 (Rpd3L histone deacetylase complex subunit DEP1): involved in, NAS PMID:22177115
- SAP30 (Sap30p): involved in, NAS PMID:22177115
- RPD3 (histone deacetylase RPD3): involved in, NAS PMID:22177115

Genes annotated directly: involved in, IBA (4):
- CAC2 (Cac2p)
- HHF1 (histone H4)
- HHF2 (histone H4)
- RLF2 (Rlf2p)

Complexes and other annotated entities (6):
- Chromatin assembly factor 1 complex: involved in, IMP PMID:41297802
- CUL8-MMS1-MMS22-CTF4 E3 ubiquitin ligase complex: involved in, NAS PMID:20139071
- CUL8-MMS1-MMS22-ESC4 E3 ubiquitin ligase complex: involved in, NAS PMID:20139071
- HIR histone chaperone complex: involved in, IDA PMID:16264190
- RPD3L histone deacetylase complex: involved in, NAS PMID:22177115
- RPD3S histone deacetylase complex: involved in, NAS PMID:22177115
